Organism: Homo sapiens
Source: Harmonizome dataset COMPARTMENTS Text-mining Protein Localization Evidence Scores
Set type: cellular component
Association: protein-cellular component associations from automated text-mining of biomedical literature
Measurement: association by text-mining

Genes (228):
HDAC1, HDAC9, SMARCA2, SMARCA4, SIN3A, HDAC2, DRAP1, CHD4, MTA1, MXI1, MTA2, MXD4, MTA3, GTF2B, TAF1L, NCOR1, ZFPM1, RBBP4, DR1, MXD1, CHD3, MAX, GATAD2B, TAF1, GATAD2A,
MED7, MYC, CDK2AP1, MBD3L1, MED10, RCOR1, MBD3, BCL11B, EDN3, HIC1, MBD3L2, SALL1, SETDB1, KDM1A, PCCA, BTAF1, MNT, CFAP20, IPO13, ZNF521, ZFHX4, EBF1, TBP, RBBP7, ZGPAT,
H3-7, ZNF827, GTF3C1, H3-3A, H3-3B, PHF6, ZFPM2, SKI, PIMREG, GFI1B, RB1, FOXK1, MBD2, NANOG, KNG1, BCOR, PIAS1, TRIM27, GIGYF2, CCL14, CARM1, KLF1, FOXP4, HDAC3, NAB2,
TAF8, PRMT5, FOXK2, ID2, FOXP1, PIAS2, ACTL6A, E2F7, TBX18, CCND2, EOMES, MYB, APPL1, EGLN2, TBX20, DNAH8, ESR1, MCM8, ATOH1, L3MBTL2, LAMTOR2, SALL4, NPRL3, ATN1, PIAS3,
CSNK2A1, TRIM28, LECT2, NAB1, PPP2R1A, MECP2, RNF168, PRMT7, ZNF217, LMO2, TRIM24, ZNF423, H2AC20, H2AC18, H2AC19, EGR2, SAE1, TP53, ARID1A, PHF21A, EGR1, SUV39H1, PRC1, PHF19, RPL26L1,
ELF5, TET1, KDM3A, RNF8, SMARCA1, MECOM, TAL1, MYCBP, KLF10, GBX2, DICER1, KMT5B, CTBP1, SETD1B, CDX2, SMARCA5, BCL6, WDR77, ZBTB7A, SAP18, DCAF1, KDM5B, CITED1, SIN3B, HNMT,
H4C1, H4C5, H4C4, H4C2, H4C12, H4C15, H4C11, H4C3, H4C9, H4C8, H4C6, H4C16, H4C14, H4C13, HDAC5, RUVBL1, SAP30, ZNF222, MYO5A, CDKN1C, KDM5A, MCRS1, CIDEB, IKZF1, RPL26,
HBG2, TRIM10, ARID1B, TRIM26, PAX5, AKR1C4, ATRX, CBFA2T3, TRIM15, MAF, CDKN1A, CDH3, BAZ2A, TTF1, GATA2, EZH2, DNMT1, UBA2, HTT, HARS1, SETD1A, CDH1, HMGB1, HDAC4, FOXH1,
SIX2, RAD21, BCL11A, LDB1, XPO1, MAT2A, RNF2, KAT7, TIPIN, MORF4, EGLN3, NPPA, RSPO1, TOP1, EHMT1, SMARCE1, TDG, CHD1L, TCF12, CCL2, EWSR1, THBS4, EGR3, PAX2, WIPF2,
PLAUR, PELP1, SENP1

Gene set: nuclear transcriptional repressor complex
A protein complex, located in the nucleus, that possesses activity that prevents or downregulates transcription. (Gene Ontology, GO_0090568)
